GOBP_NEGATIVE_REGULATION_OF_NEURON_DIFFERENTIATION
Homo sapiens, MSigDB 2026.2.Hs, GO biological process

negative regulation of neuron differentiation

Exact source: GO:0045665

Members (37):
SIX3, ASCL1, SLC6A4, B2M, TUNAR, POU4F2, SOX2, CNTN4, HEY1, PTBP1, HES5, MAG, NOTCH1, FOXO3, CALR, DISP3, GDF11, RMP64, SHOC2, DIXDC1, SOX9, SOX3, REST, GSK3B, DLX2,
MED1, HES1, DTX1, WNT3A, DLX1, RAP1GAP, CDK5RAP2, BMP7, DLL1, DMD, SHH, EIF2AK4
